# regulation of calcium ion-dependent exocytosis

Organism: Xenopus laevis
Source: Gene Ontology annotations
Aspect: biological process
Evidence codes: IEA electronic annotation

Any process that modulates the frequency, rate or extent of calcium ion-dependent exocytosis.

Genes annotated directly (1):
- syt7.L (synaptotagmin 7 L homeolog): acts upstream of or within, IEA

Further genes annotated to more specific terms (2):
- scamp5.2.L (secretory carrier membrane protein 5 gene 2 L homeolog)
- scamp5.2.S (secretory carrier membrane protein 5 gene 2 S homeolog)

Identifier: GO:0017158
Parent terms: is a regulation of regulated secretory pathway
Regulates: regulates calcium-ion regulated exocytosis
Child terms with annotated genes: positive regulation of calcium ion-dependent exocytosis (2)
